Organism: Mus musculus
Source: Alliance of Genome Resources disease annotations
Evidence codes: IEA electronic annotation

Associated genes (1):
- Cfl1 (cofilin 1, non-muscle): marker via orthology, IEA based on CFL1 (Hsa)

Disease: brain compression
A brain disease that is characterized by pressure on the intracranial tissues by an effusion of blood or cerebrospinal fluid, an abscess, a neoplasm, a depressed fracture of the skull, or edema of the brain.
Identifier: DOID:11457
Parent terms: is a Brain Injuries; is a Anatomical Pathological Conditions; is a brain disease
